muscle cell of prothoracic dorsal oblique muscle 1
Drosophila melanogaster, FlyBase phenotype annotations (phenotypic class, or the anatomical structure affected)

Any muscle cell (FBbt:00005074) that is part of some prothoracic dorsal oblique muscle 1 (FBbt:00058334).

Identifier: FBbt:00000503
Synonyms: muscle cell of prothoracic dorsal external oblique muscle 2; T1 deo2 cell; T1 DO1 cell
Parent terms: is a prothoracic dorsal oblique muscle cell; is a muscle cell of dorsal oblique muscle 1; part of prothoracic dorsal oblique muscle 1

Genes whose perturbation gives this phenotype (3):
- numb (numb): numb<3> PMID:9450926; numb<1> PMID:9450926
- Dr (Drop): Dr<Δ68> PMID:9486795
- insc (inscuteable): insc<P49> PMID:9450926
